Human parvovirus 4 NS1
Homo sapiens, Enrichr library Virus-Host PPI P-HIPSTer 2020

Set type: human proteins that interact, or are predicted to interact, with a virus or viral protein
Resource: http://phipster.org/

Genes (9):
- APP (amyloid beta precursor protein)
- FN1 (fibronectin 1)
- SFN (stratifin)
- YWHAB (tyrosine 3-monooxygenase/tryptophan 5-monooxygenase activation protein beta)
- YWHAE (tyrosine 3-monooxygenase/tryptophan 5-monooxygenase activation protein epsilon)
- YWHAG (tyrosine 3-monooxygenase/tryptophan 5-monooxygenase activation protein gamma)
- YWHAH (tyrosine 3-monooxygenase/tryptophan 5-monooxygenase activation protein eta)
- YWHAQ (tyrosine 3-monooxygenase/tryptophan 5-monooxygenase activation protein theta)
- YWHAZ (tyrosine 3-monooxygenase/tryptophan 5-monooxygenase activation protein zeta)
